GO term: positive regulation of protein phosphorylation
Species: Homo sapiens
Database: Gene Ontology annotations
Description: Any process that activates or increases the frequency, rate or extent of addition of phosphate groups to amino acids within a protein.
Identifier: GO:0001934
Synonyms: positive regulation of protein amino acid phosphorylation; up regulation of protein amino acid phosphorylation; up-regulation of protein amino acid phosphorylation; upregulation of protein amino acid phosphorylation
Parent terms: is a regulation of protein phosphorylation; is a positive regulation of protein modification process; is a positive regulation of phosphorylation
Regulates: positively regulates protein phosphorylation
Child terms with annotated genes: positive regulation of peptidyl-threonine phosphorylation (7); positive regulation of protein autophosphorylation (5); positive regulation of peptidyl-serine phosphorylation (22); positive regulation of protein kinase activity (120); positive regulation of peptidyl-tyrosine phosphorylation (53); positive regulation of I-kappaB phosphorylation (1)
Aspect: biological process
Evidence codes: IDA direct assay; IEP expression pattern; IGI genetic interaction; IMP mutant phenotype; ISS sequence or structural similarity; TAS traceable author statement

Genes annotated directly (46):
- ACVR2A (activin A receptor type 2A): acts upstream of or within, IMP PMID:17472960
- AKTIP (AKT interacting protein): acts upstream of or within, IDA PMID:14749367
- ARRB1 (arrestin beta 1): involved in, IMP PMID:23633677
- BMP2 (bone morphogenetic protein 2): acts upstream of or within, IDA PMID:17472960 | involved in, IDA (has input SMAD1) PMID:8653785
- BMP4 (bone morphogenetic protein 4): acts upstream of or within, IDA PMID:14749725
- BRAT1 (BRCA1 associated ATM activator 1): involved in, IMP PMID:22977523
- C3 (complement C3): involved in, IDA PMID:15833747
- CARD14 (caspase recruitment domain family member 14): involved in, IDA PMID:11278692
- CDKN1A (cyclin dependent kinase inhibitor 1A): involved in, IEP PMID:22869755
- CSF1R (colony stimulating factor 1 receptor): involved in, IMP PMID:20504948
- EGFR (epidermal growth factor receptor): involved in, IDA PMID:20551055
- ERBB4 (erb-b2 receptor tyrosine kinase 4): involved in, TAS PMID:15534001
- FAM20A (FAM20A golgi associated secretory pathway pseudokinase): involved in, IDA PMID:25789606; ISS
- FAXDC2 (fatty acid hydroxylase domain containing 2): involved in, IMP PMID:27689744
- FBH1 (F-box DNA helicase 1): acts upstream of or within, IMP PMID:23361013
- FGF19 (fibroblast growth factor 19): involved in, IDA (has input FRS2; has input MAPK3; has input MAPK1) PMID:17627937
- FLT4 (fms related receptor tyrosine kinase 4): involved in, IMP PMID:19779139
- GAS6 (growth arrest specific 6): involved in, IDA (has input AXL) PMID:7854420; ISS
- GPER1 (G protein-coupled estrogen receptor 1): involved in, IDA PMID:20551055; IDA PMID:21427217; ISS
- HDAC3 (histone deacetylase 3): involved in, IDA PMID:25190803
- IL34 (interleukin 34): involved in, IDA PMID:18467591
- IRGM (immunity related GTPase M): involved in, IMP (happens during cellular response to virus; has input GBF1) PMID:28389568
- ITLN1 (intelectin 1): involved in, IDA PMID:16531507
- KDR (kinase insert domain receptor): involved in, IDA PMID:19033661
- LIMCH1 (LIM and calponin homology domains 1): involved in, IMP PMID:28228547
- MMP9 (matrix metallopeptidase 9): involved in, IMP PMID:22984561
- MT3 (metallothionein 3): involved in, IDA (occurs in endothelial cell; occurs in cerebral cortex) PMID:18295594
- MUSK (muscle associated receptor tyrosine kinase): involved in, IMP PMID:25537362; ISS
- ODAM (odontogenic, ameloblast associated): involved in, IMP (occurs in ameloblast; has input PXN) PMID:25911094
- PELI2 (pellino E3 ubiquitin protein ligase family member 2): acts upstream of or within, IDA PMID:12804775
- PIN1 (peptidylprolyl cis/trans isomerase, NIMA-interacting 1): acts upstream of or within, IGI with PLK1 PMID:19638580
- PLAUR (plasminogen activator, urokinase receptor): involved in, IMP PMID:22984561
- PPIA (peptidylprolyl isomerase A): involved in, IDA PMID:11943775
- PROM2 (prominin 2): involved in, IDA (has input CAV1) PMID:23583380
- RAC1 (Rac family small GTPase 1): involved in, IMP PMID:23633677
- RACK1 (receptor for activated C kinase 1): involved in, IDA PMID:11312657; IDA PMID:17108144
- RALBP1 (ralA binding protein 1): involved in, IMP PMID:21822277
- RARRES2 (retinoic acid receptor responder 2): involved in, IDA PMID:17635925
- RASGRP1 (RAS guanyl releasing protein 1): involved in, IDA PMID:21968647; IMP (part of regulation of ERK1 and ERK2 cascade) PMID:23908768
- RSPO1 (R-spondin 1): involved in, IDA (has input LGR6) PMID:22615920
- SEMA4D (semaphorin 4D): involved in, IDA PMID:16055703
- STK4 (serine/threonine kinase 4): acts upstream of or within, IDA PMID:19962960
- VEGFA (vascular endothelial growth factor A): involved in, IDA PMID:19033661
- WDFY2 (WD repeat and FYVE domain containing 2): involved in, IDA PMID:17313651
- XBP1 (X-box binding protein 1): involved in, IDA PMID:25190803
- ZNF268 (zinc finger protein 268): involved in, IDA PMID:23091055

Genes annotated directly: involved in, ISS (9):
- SIRT1 (sirtuin 1)
- MYDGF (myeloid derived growth factor)
- TBX1 (T-box transcription factor 1)
- ATG14 (autophagy related 14)
- CIB1 (calcium and integrin binding 1)
- CLIP3 (CAP-Gly domain containing linker protein 3)
- THPO (thrombopoietin)
- NIBAN1 (niban apoptosis regulator 1)
- NPTN (neuroplastin)

Further genes annotated to more specific terms (164):
TNFSF18, KIT, UBE2K, TNFRSF1A, PDGFB, RHOA, RAP1A, PIK3CG, IL6, ETAA1, IGF1, FGF10, LAT, COPS8, ECT2, PDCD10, IL12A, MAP2K1, JAK2, CRIPTO, JTB, EGF, PDGFRB, EREG, VEGFB,
TRAF2, SRCIN1, ALS2, MMD2, RIPK1, MAP3K4, CARD10, DIPK2A, BANK1, KIF14, IL13RA1, PSMD10, NRG1, CNTF, DDRGK1, TNK2, FGF7, ZFP91, SESN2, CHRNA7, STOX1, TLR6, CASS4, ANGPT4, FGF2,
PIK3R6, NEK10, TNFRSF1B, ADCY8, ITGB1BP1, ARAF, RAF1, DDR2, TLR3, TOM1L1, CCNY, LILRA5, RIPK3, DOK7, ANGPT1, IL10RA, TAB2, MAP3K7, PTK2B, PIBF1, LIF, MT-RNR1, IL20, CNOT9, IL31RA,
TNFRSF18, IL4R, CACUL1, SPRY2, IP6K2, IL13, TPX2, CTF1, PRKAR2B, PIK3R5, S100A12, RASSF2, PIK3CA, ELANE, IL11, STK11, MAP2K2, MAD2L2, FGFR1, NEDD9, CREBL2, BRAF, MTOR, MAPK1, TRIM6,
CCDC88A, EZH2, CALCA, FGF1, STRADA, ABI1, MMD, SNX9, PRKAR2A, IFNL1, PARP9, RAPGEF2, SYAP1, FLT3, DYNAP, PRLR, IL18, UNC119, PILRB, TENM1, SASH1, MRNIP, LEP, LACRT, LCP2,
IFNG, TNFRSF10A, LTA, IL4, FGFR3, PRKAR1B, IL21, WNT5A, CD80, CSPG4, ADCYAP1, AKT1, PRKAR1A, IL2RG, PARP14, MST1R, HES1, HMGA2, FGF18, ERCC6, FLT1, AGAP2, TNFSF15, OSM, TNFRSF10B,
TRAF4, ARL2BP, WNK3, IL10, LTB, MAP2K3, PTPRC, STRADB, IL15, TAOK3, LTBR, TPD52L1, IL10RB, ERBB2
